Heart Arrest
Homo sapiens, Harmonizome dataset HuGE Navigator Gene-Phenotype Associations

Set type: phenotype
Association: gene-phenotype associations by automated GWAS curation
Measurement: genetic association by text-mining

Genes (18):
- AKAP9 (A-kinase anchoring protein 9)
- ANK2 (ankyrin 2)
- APOE (apolipoprotein E)
- C3 (complement C3)
- CACNA1C (calcium voltage-gated channel subunit alpha1 C)
- CAV3 (caveolin 3)
- CXADR (CXADR cell adhesion molecule)
- KCNE1 (potassium voltage-gated channel subfamily E regulatory subunit 1)
- KCNE2 (potassium voltage-gated channel subfamily E regulatory subunit 2)
- KCNH2 (potassium voltage-gated channel subfamily H member 2)
- KCNJ2 (potassium inwardly rectifying channel subfamily J member 2)
- KCNQ1 (potassium voltage-gated channel subfamily Q member 1)
- KCNQ1OT1 (KCNQ1 opposite strand/antisense transcript 1)
- OPRM1 (opioid receptor mu 1)
- SCN4B (sodium voltage-gated channel beta subunit 4)
- SCN5A (sodium voltage-gated channel alpha subunit 5)
- SEMA3A (semaphorin 3A)
- SNTA1 (syntrophin alpha 1)
